Organism: Homo sapiens
Source: Gene Ontology annotations
Aspect: biological process
Evidence codes: IEA electronic annotation; IGI genetic interaction

Genes annotated directly (4):
- CHRM1 (cholinergic receptor muscarinic 1): acts upstream of or within, IGI with UniProtKB:Q9JJH7 PMID:14657398
- IL13 (interleukin 13): involved in, IEA
- LEP (leptin): involved in, IEA
- TACR2 (tachykinin receptor 2): involved in, IEA

Further genes annotated to more specific terms (168):
ABCC8, ACTN2, ACTN4, ADCYAP1R1, ADORA1, ADRA2A, AHCYL1, AKAP5, AKAP6, AKAP7, AMIGO1, ANK2, ANK3, ANO6, APLNR, ASPH, ATP1B1, ATP1B2, ATP1B3, ATP2A1, ATP2B1, ATPSCKMT, BDKRB1, CACNA1D, CACNB2,
CACNB3, CAMK2A, CAPN3, CASQ1, CASR, CAV1, CCL2, CCL3, CCL4, CCL5, CCR1, CD19, CD4, CEMIP, CHP1, CNKSR3, CRACR2A, CREB3, CTSS, CX3CL1, CXCL10, CXCL11, CXCL12, CXCL9, CXCR3,
DLG1, DRD1, EDN1, EDNRA, F2, F2R, F2RL3, FFAR1, FGF13, FHL1, FLNA, FXYD1, FXYD2, FXYD3, FXYD4, FXYD5, FXYD6, FXYD6P3, FXYD7, G6PD, GCG, GPD1L, GPER1, GRIN1, GRM6,
GSTO1, HCRT, HEPH, IFNG, ISL1, KCNC1, KCNC2, KCNE1, KCNE5, KCNH2, KCNIP2, KCNJ2, KCNN4, KCNQ1, KIF5B, LACRT, LCN2, LGALS3, LILRA2, LILRA5, LPAR3, LRRC26, LRRC38, LRRC52, LRRC55,
MCHR1, MIR1-1, MIR21, MIR210, MS4A1, MYLK, NIPSNAP2, NKX2-5, NOS1, NOS1AP, NPPA, NPSR1, NTSR1, OPRK1, ORAI1, P2RX1, P2RX2, P2RX3, P2RX4, P2RX5, P2RX7, P2RY6, PDGFB, PDGFRB, PDPK1,
PKP2, PLA2G1B, PLCG1, PPP3CA, PPP3CB, PPP3CC, PPP3R1, PPP3R2, PRSS8, SCN1B, SCN2B, SCN3B, SCN4B, SCN5A, SLC6A4, SNCA, SRI, STAC, STAC2, STAC3, STC1, STIM1, STIM2, STIMATE, STK39,
STRIT1, TCAF1, TESC, THY1, TOR2A, TREM2, TRPA1, TRPC1, TRPC3, TRPC6, TRPV2, TRPV3, TSPO, UCN, WFS1, WNK2, WNK3, XCL1

GO term: positive regulation of monoatomic ion transport
Any process that activates or increases the frequency, rate or extent of the directed movement of charged atoms or small charged molecules into, out of or within a cell, or between cells, by means of some agent such as a transporter or pore.
Identifier: GO:0043270
Synonyms: up regulation of ion transport; up-regulation of ion transport; upregulation of ion transport
Parent terms: is a regulation of monoatomic ion transport; is a positive regulation of transport
Regulates: positively regulates monoatomic ion transport
Child terms with annotated genes: positive regulation of sodium ion transport (31); positive regulation of serotonin secretion (1); positive regulation of iron ion transport (4); positive regulation of monoatomic ion transmembrane transport (118); positive regulation of potassium ion transport (32); positive regulation of calcium ion transport (92); positive regulation of monoatomic anion transport (2)
